# abnormal lymphocyte physiology

Organism: Mus musculus (genes given as human orthologs)
Source: Harmonizome dataset MPO Gene-Phenotype Associations
Set type: phenotype
Association: gene-phenotype associations from phenotyping studies of knockout mice
Measurement: association by various assays depending on phenotype

any functional anomaly of any of the white blood cells that includes B cells, T cells, and NK cells (Mammalian Phenotype Ontology, MP_0003945)

Genes (797):
TIRAP, STAT6, OTUD7B, SDC1, S1PR5, XPA, ARHGEF6, IDO2, RPL22, BATF, ZBTB46, PVR, FLT3, CLPP, SH2B2, MRE11, TSPAN32, RAP1A, IL23R, LYST, TNF, HLA-DOA, PGAP3, FPR2, NFATC2IP,
CD74, CCR7, PRKCE, COPS6, HRH1, PRKD2, ARRB2, EBF1, LY86, SNX5, CD226, HPS1, PAWR, PSTPIP2, NR3C1, NDRG1, VAV2, FCGR2A, ICA1, PERP, UNG, PIGR, TRAF5, IL15, TLR7,
FYN, STAT1, PITX3, TCIRG1, MAP3K4, CLEC4D, CXCL13, DGKZ, PIM2, SIT1, IL10, ZEB1, CDKN1B, PLA2G10, ITGB2, PLAU, MYH9, SWAP70, TXNIP, FKBP11, TRAF3IP2, RNF19B, PTGDR2, PANX1, KIFAP3,
G6PC2, MAP4K3, TNFRSF1A, MSH2, IL17A, LCK, DTX1, CTLA4, CD40LG, TANK, BBC3, MYC, MARCHF7, CD72, BCL2L11, SUCNR1, TRIP10, NCR1, CD8A, PRKDC, MAP3K14, SLAMF1, GPR84, HNRNPLL, UBD,
TIMD4, HLA-DMA, WAS, FCGR2B, CD5, FLG, LAMA2, ITPKB, BIRC2, POMT1, LILRB3, RNF168, IFNAR2, STAT3, FLT3LG, SAC3D1, IL33, RNASEL, UXS1, ST14, C1QBP, CH25H, IRF4, FAIM, PIK3C2A,
GFI1, BUB1B, HLA-E, SYTL1, PTPN22, PIK3CG, PLCL2, MAP4K5, DLK1, HAVCR2, VAV1, ARHGEF5, DCLRE1C, MADCAM1, PPIA, EIF2AK2, SFN, ATM, CD22, TNFSF15, IL7R, IL4, ITK, ACKR4, NRP1,
LEPR, CCR2, SIGLEC10, PNP, IL18, NPY1R, EBAG9, CHRNB2, DSG4, ING1, CXCR2, CD44, PKN1, C1QTNF3, IL27RA, PNLIPRP2, DLL1, GALNT1, NFKBIA, NFKB1, B3GNT2, LBR, BMAL1, CD84, IRF1,
IL5RA, MIR150, MAPK9, IGKC, PRKCD, RGS16, PCGF2, TNFRSF14, BTLA, FCRLB, ELF1, MIR155, IL17F, DIAPH1, TRIM27, MBTPS1, PDCD1LG2, RORA, PRKCB, DOCK2, TBX21, TLR2, IL31RA, TMEM79, OCA2,
FAS, GNAI3, BAD, TNFSF4, IFNGR1, LIF, IFNAR1, IER3, PRPSAP2, IL13RA2, CASP9, PRKAB1, BLNK, RXRA, NCOA3, HAX1, IL12B, REL, APPL1, CD79B, CLK1, EPHB6, NEDD9, IL13, MOG,
RGS1, C3AR1, IL25, CD247, LAT, LAT2, DMTF1, MBP, TICAM1, CARD11, BLOC1S3, RELB, SH2D2A, BACH2, BLM, RHBDF2, PPARG, ABL1, LAPTM5, TRAF2, POU2F2, NHEJ1, ZBTB7B, GZMB, CCL5,
RFTN1, HCST, ICOSLG, PELI1, DUSP10, SERPINB9, TNFRSF13B, DHX58, NDFIP1, CASP2, CACNB4, STAT5A, CD151, ADCYAP1, GABPB2, CARMIL2, RO60, LAG3, PPP3CB, CD274, NFATC1, MXI1, TIGIT, TESPA1, HLA-DQB1,
PSMB10, TNFRSF21, PSMB11, PSTPIP1, MAP2K6, FOXP1, ASH1L, RUVBL2, DAPP1, LCN2, SMAD3, PTGS2, CIITA, TRAF3, INPP5D, PLCG2, LILRB4, CD19, RASSF5, RETNLB, H2AX, PMS2, CCDC171, ITGB3, CD69,
STK4, CCR5, ZNF318, MMP9, ATF3, ST8SIA1, MCPH1, GRAP, CXCL12, BCL3, LIG4, SPTA1, CBLB, LPAR2, CD40, TNFSF14, IFT38, TCF7, BRAF, TAP1, PIK3CD, TREX1, SPNS2, CDKN1A, BCL2,
NUP98, IRAK4, TP53, GON4L, HLA-DQA1, SPI1, CD276, FCGRT, FLI1, CCR4, FCRLA, PDCD1, DUSP4, IL1R1, ESR1, SH3BP2, CRH, PTPN9, MR1, CEBPB, RASGRP3, PRAP1, PYCARD, ARHGEF1, TIPE2,
CXCR4, CD81, FOXO3, GZMA, CCL1, PFDN1, RNF128, RIOX2, CDK6, TLR9, DKK3, CTSC, PTPRC, IL12RB2, RC3H1, CD83, CBX5, TSLP, ITGAD, RUNX1, MAPK3, FOXP3, CD7, TAP2, DEF6,
STK10, MAVS, SH2D3C, SEMA4D, NOS2, IL5, LCP2, MERTK, MARK2, ZAP70, MALT1, RGS13, TOX, FYB1, IL18R1, LYN, EXO1, JCHAIN, E2F2, REG3G, ECM1, KSR1, TNFRSF11B, TNFSF10, POLB,
CR2, CACNB3, SEMA4A, FNIP1, B3GNT5, IL9R, PTX3, TRAF6, RGS2, LTBR, MMP3, MXD1, TP53BP1, CCDC86, LEP, IFNG, TP53BP2, HCLS1, HEXB, IFNB1, TLR8, CLNK, ATF2, MAP3K2, SLAMF7,
VIPR2, FCAMR, ERCC1, NSMAF, IKZF1, TPP2, CD79A, BCL6B, TCF4, BTK, PTGER4, AICDA, ATP11C, CCRL2, BCLAF1, APLF, SASH3, BCL10, IL2RA, AKAP13, HLA-G, ARHGDIB, STAT4, CHRM1, LY9,
SOX13, MAP3K8, FOXN1, CD1D, CD28, KDM8, TNFSF13B, SELL, NOD2, BIRC3, CYP7B1, MDM2, CLEC4E, RNF8, SMAD7, TWSG1, GPR183, CRLF2, SH2D1B, PLXNA1, FCGR1A, IL21R, CYP11A1, S1PR3, AMPD3,
IL6, CYLD, SH2D1A, MTOR, B2M, IL2RG, HDAC6, CHD7, CNPY3, ITGAX, CD36, CX3CR1, IRF5, CD4, NLRC5, PARL, IL6ST, ZC3H12A, BMF, MS4A1, SELE, RSAD2, RAC2, MPZ, TGM2,
CCR1, UBE2N, APOBEC3B, CHRNA7, FCMR, SGPL1, S1PR1, S1PR2, SEMA3A, ARID3A, PLEC, EFS, NCKAP1L, ICAM1, CTSE, HRH4, BBS4, POLM, XRCC5, RELA, TNFRSF25, PPP3CA, MTA2, PKNOX1, IL16,
PTPN6, SPN, NFKBIE, SKAP2, HSD17B11, BATF3, FASLG, HOXC4, GADD45A, INCA1, NME2, PRKCQ, TNIP1, MDC1, STUB1, GPR132, ITGB7, STAT5B, ADGRE1, CSF2, RCAN1, BHLHE40, CDKN2C, TLR3, SEMA4B,
SELENOK, CD3E, TMEM109, CCR6, IGHD, CD27, IRF7, RHBDD3, PTPRCAP, AVPR1A, ITGAM, POLQ, CHUK, BHLHE41, CTSS, GIMAP1-GIMAP5, LECT2, LGMN, IL4R, TYK2, GADD45B, ICOS, TNFRSF18, ERAP1, TNFRSF4,
PDLIM2, FOXQ1, TAPBP, SKIL, ITFG2, MTSS1, RAG1, ZC3H12D, CXCL9, PIK3AP1, SLPI, CD80, SOCS1, TAX1BP1, NPC2, CD2AP, SAMSN1, GPR15, RUNX3, BBX, IGHG1, CD3G, CD86, PRMT8, FCER1G,
IRF8, NFE2L2, RAG2, SIRT1, F2RL1, WIPF1, IL17RB, CCR10, DHRS4, PRKCH, PRF1, PRDX1, THEMIS, STAT2, RABGGTA, PIK3R1, LTA, CHRNA4, BST1, IL1B, GAPT, NFKB2, CRTAM, DOK1, CD300C,
MCL1, CHI3L1, TNFSF9, NEDD4, PARP14, IMPDH1, RFX5, RIPK2, RAD50, PTPN13, CD8B, KLRK1, NOTCH1, MAN2A1, TRIM21, TNFRSF9, NTAN1, ITGA4, DNMT3B, ORAI1, TLR1, RHOG, GNAI2, CORO1A, AHNAK,
TNFSF13, MAP4K1, GADD45G, SPHK2, HAVCR1, TYROBP, DOCK8, AIRE, NFAT5, IFITM1, PPM1D, GAP43, COMMD3-BMI1, LGALS3, IL10RA, GCNT3, MYD88, TBC1D10C, LAX1, BLOC1S6, MYSM1, HSH2D, RABGEF1, RIF1, SCARF1,
RHOH, NLRP6, LRFN2, NFKBID, FCER2, STK17B, USP4, TRADD, TRAF1, ADCY9, CD70, CD48, MDM4, MAP2K3, NFKBIZ, JAK1, POU2AF1, APOE, DCK, PSME2, SELP, ETS1, GRK6, UNC13D, IL33R,
CEBPG, XCL1, ID3, SYK, SLAMF6, LY96, LAIR1, TNFRSF1B, JAK3, LY75, IKZF3, MTA3, ITGA6, FUS, SIGLEC1, CCND3, TP73, XRCC6, RASGRP1, HR, CABIN1, HMGN5, ELF4, MAPK8, GIMAP4,
HLA-A, TNFRSF13C, DBNL, SIAE, CD180, MYO6, KCNN4, IL21, CD244, NFATC2, IL13RA1, LTB4R, ITGAL, LTB, CD37, IL6R, BCL6, SUV39H1, TLR4, RAB27A, PTTG1, BANK1, IL23A, IL12A, IL12RB1,
IL2RB, DSG3, UNC93B1, CDH17, BCL11B, BCL2L1, MMP19, BIRC6, SPIB, PAX5, MGAT5, CADM1, CD38, XCR1, CBL, CCL13, IFNGR2, POLH, STX11, NLRP10, CISH, JUND, IL20RB, SHARPIN, KLF13,
IGLL1, TBK1, IRF2, MARCHF1, NFIL3, MYBL1, IL15RA, DTNBP1, ZBTB32, E2F1, MAPK14, RORC, TERC, CXCL10, IL2, NIPAL3, RRAS2, SKAP1, IGHM, SATB1, SPPL2A, MYO1G

Link: http://www.informatics.jax.org/searches/Phat.cgi?id=MP:0003945
